# rno04360 Axon guidance

Organism: Rattus norvegicus
Source: miEAA, miRWalk Pathways mature

microRNAs (9):
rno-miR-494-3p, rno-miR-124-3p, rno-miR-335, rno-miR-499-5p, rno-miR-134-5p, rno-miR-212-3p, rno-miR-290, rno-miR-29b-3p, rno-miR-132-3p
